microRNA set: regulation of bone remodeling (GO:0046850)
Species: Rattus norvegicus
Database: miEAA, GO Annotations indirect mature

microRNAs (1):
rno-miR-1-3p
